respiratory tube development
Rattus norvegicus, Gene Ontology annotations

The process whose specific outcome is the progression of the respiratory tube over time, from its formation to the mature structure. The respiratory tube is assumed to mean any tube in the respiratory tract.

Identifier: GO:0030323
Parent terms: is a tube development; is a animal organ development
Child terms with annotated genes: lung development (275); bronchus development (11); bronchiole development (4)
Aspect: biological process
Evidence codes: IEA electronic annotation; ISO sequence orthology

Genes annotated directly (2):
- Foxf1 (forkhead box F1): involved in, IEA; ISO
- Pcsk5 (proprotein convertase subtilisin/kexin type 5): involved in, ISO

Genes annotated directly: acts upstream of or within, ISO (4):
- Grhl2 (grainyhead-like transcription factor 2)
- Traf4 (Tnf receptor associated factor 4)
- Shh (sonic hedgehog signaling molecule)
- Nkx2-8 (NK2 homeobox 8)

Further genes annotated to more specific terms (272):
Aard, Abca12, Abca3, Ace, Acvr2b, Ada, Adamts2, Adamtsl2, Ager, Agr2, Aimp2, Aldh1a2, Anxa2, Ap3b1, Arg1, Arg2, Asah1, Ascl1, Asxl1, Asz1, Atp7a, Atxn1, Atxn1l, Bag6, Bloc1s6,
Bmp2, Bmp4, Bmpr1a, Bmpr2, Casp1, Ccbe1, Ccdc39, Ccdc40, Ccn2, Cebpa, Celsr1, Cfc1, Cftr, Chi3l1, Cic, Clcn2, Cldn18, Cmtm6, Col3a1, Col6a1, Cp, Creb1, Crh, Crispld2, Ctnnb1,
Ctsh, Ctsz, Cux1, Cyp1a2, Dag1, Dbn1, Dhcr7, Dicer1, Dlg5, Dnaaf1, Dnaaf3, Dppa2, Dppa4, Dspp, Edn2, Egfr, Eif4e, Eif4ebp1, Eif4g1, Elk1, Ep300, Epas1, Errfi1, Esrp1, Esrp2,
Eva1a, Ext1, Fbn1, Fbxw7, Fgf1, Fgf10, Fgf18, Fgf2, Fgf7, Fgf8, Fgf9, Fgfr1, Fgfr2, Fgfr3, Fgfr4, Flt4, Flvcr2, Fndc3b, Fosl2, Foxa1, Foxa2, Foxj1, Foxp1, Foxp2, Foxp4,
Fstl3, Fzd1, Gata4, Gata6, Ggcx, Gh1, Gli1, Gli2, Gli3, Gpc3, Heg1, Hes1, Hhex, Hhip, Hif1a, Hikeshi, Hipk2, Hmga1, Hmga2, Hmgb1, Hmgcs2, Hnrnpa1, Hnrnpa2b1, Hnrnpk, Hopx,
Hoxa5, Hps1, Hs6st1, Hsd11b1, Id1, Ift25, Ift88, Igf1, Igfbp5, Il18, Itga3, Itgb6, Jmjd6, Kdr, Klf2, Kras, Lama1, Lama5, Lhx3, Lif, Lipa, Lox, Loxl3, Lta4h, Ltbp3,
Man1a2, Man2a1, Map2k1, Map2k2, Mapk1, Mapk3, Mapk8ip3, Mecp2, Mgp, Mir106a, Mir17, Mir18a, Mir19a, Mir19b1, Mir19b2, Mir20a, Mir92a1, Mir92a2, Mme, Mmp12, Mmp14, Mosmo, Muc19, Mycn, Myocd,
Ncor2, Nfib, Nkiras1, Nkiras2, Nkx2-1, Nodal, Nog, Nos3, Notch1, Nphp3, Nr3c1, Odad4, Pde4d, Pdgfa, Pdgfra, Pdgfrb, Pdpn, Pgr, Phex, Phf14, Pitx2, Pkd1, Pkdcc, Plod3, Ppp1ca,
Prox1, Psen2, Ptges3, Pthlh, Ptk7, Ptn, Rab3a, Rbbp9, Rbp4, Rbpj, Rc3h2, Rcn3, Rdh10, Rida, Rpl13a, Rspo2, Rxfp1, Sav1, Selenon, Sftpd, Sim2, Slc23a1, Slc7a11, Slfn4, Smad2,
Smpd3, Sox11, Sox2, Sox9, Sp1, Sp3, Sparc, Spdef, Spry1, Spry2, Srebf1, Srf, Stk40, Stra6, Tab1, Tbx2, Tbx4, Tbx5, Tcf21, Tgfb1, Tgfb2, Tgfb3, Tgfbr1, Tgfbr2, Thra,
Thrb, Timeless, Tmbim6, Tmem38b, Tmem67, Tmtc3, Tnc, Tnrc6c, Tns3, Tshz3, Tulp3, Vangl2, Vegfa, Wfdc2, Wnt11, Wnt2, Wnt5a, Wnt7b, Yap1, Ywhaz, Zfpm2, Zic3
